Gene set: cytokine receptor activity (GO:0004896)
Species: Danio rerio
Database: FishEnrichr library GO Molecular Function 2018
Set type: genes annotated to a Gene Ontology molecular function

Genes (51):
il13ra2 il17rd gfra2b ifngr1 il2rgb crfb16 crfb2 ifngr1l si:dkey-13m1 lifra prlrb ifngr2 ghrb il17ra1a lifrb gfra2a lepr gfra4a crfb1 crlf1a crfb12 il11ra osmr il6st il2rga
f3b ebi3 il20ra ghra il6r crfb4 prlra il17rel il10rb cd44b il12rb2 il10ra cd44a il23r il22ra2 il17rc crfb15 crlf1b ifnlr1 il12rb2l si:ch211-207e14 f3a si:dkeyp-75h12 csf3r cntfr
crlf2
